GOBP_DISACCHARIDE_METABOLIC_PROCESS
Homo sapiens, MSigDB 2026.2.Hs, GO biological process

disaccharide metabolic process

Exact source: GO:0005984

Members (9):
- TREH (trehalase)
- LCT (lactase)
- B4GALT1 (beta-1,4-galactosyltransferase 1)
- IDUA (alpha-L-iduronidase)
- SI (sucrase-isomaltase)
- MGAM (maltase-glucoamylase)
- MGAM2 (maltase-glucoamylase 2 (putative))
- LALBA (lactalbumin alpha)
- GAA (alpha glucosidase)
